GO term: toll-like receptor 2 signaling pathway
Species: Sus scrofa
Database: Gene Ontology annotations
Description: The series of molecular signals initiated by a ligand binding to toll-like receptor 2.
Identifier: GO:0034134
Synonyms: TLR2 signaling pathway; toll-like receptor 2 signalling pathway
Parent terms: is a cell surface toll-like receptor signaling pathway
Aspect: biological process
Evidence codes: IBA biological aspect of ancestor; IDA direct assay; IEA electronic annotation

Genes annotated directly (5):
- IRAK1 (interleukin 1 receptor associated kinase 1): involved in, IBA; IEA
- HMGB1 (high mobility group box 1): involved in, IDA PMID:14660645
- PIK3AP1 (phosphoinositide-3-kinase adaptor protein 1): involved in, IEA
- TNIP2 (TNFAIP3 interacting protein 2): involved in, IEA
- TLR2 (toll like receptor 2): involved in, IEA
